# CERS2

Organism: Homo sapiens
Source: miEAA, miRTarBase mature

microRNAs (72):
hsa-miR-4701-3p, hsa-miR-7851-3p, hsa-miR-133a-3p, hsa-miR-1288-5p, hsa-miR-9500, hsa-miR-5100, hsa-miR-5197-3p, hsa-miR-4709-3p, hsa-miR-5002-5p, hsa-miR-20a-5p, hsa-miR-6768-3p, hsa-miR-625-5p, hsa-miR-1-3p, hsa-miR-5571-5p, hsa-miR-6736-5p, hsa-miR-4484, hsa-miR-29b-2-5p, hsa-miR-4450, hsa-miR-7161-3p, hsa-miR-6857-5p, hsa-miR-4504, hsa-miR-6776-5p, hsa-miR-765, hsa-miR-93-5p, hsa-miR-6794-5p,
hsa-miR-6891-5p, hsa-miR-3202, hsa-miR-6077, hsa-miR-299-5p, hsa-miR-449c-5p, hsa-miR-8089, hsa-miR-219b-3p, hsa-miR-124-3p, hsa-miR-34b-5p, hsa-miR-3684, hsa-miR-4271, hsa-miR-6852-5p, hsa-miR-659-3p, hsa-miR-3919, hsa-miR-3173-3p, hsa-miR-222-3p, hsa-miR-548an, hsa-miR-4695-5p, hsa-miR-101-3p, hsa-miR-1262, hsa-miR-3612, hsa-miR-8066, hsa-miR-4478, hsa-miR-4330, hsa-miR-5195-5p,
hsa-miR-4747-5p, hsa-miR-1253, hsa-miR-221-3p, hsa-miR-651-3p, hsa-miR-650, hsa-miR-4725-3p, hsa-miR-1827, hsa-miR-2682-5p, hsa-miR-5196-5p, hsa-miR-1257, hsa-miR-4716-3p, hsa-miR-3929, hsa-miR-206, hsa-miR-613, hsa-miR-3179, hsa-miR-9-5p, hsa-miR-6873-5p, hsa-miR-6780b-5p, hsa-miR-219a-2-3p, hsa-miR-4700-5p, hsa-miR-5191, hsa-miR-4667-5p
